Organism: Homo sapiens
Source: miEAA, miRTarBase mature

microRNAs (30):
hsa-miR-129-5p hsa-miR-185-3p hsa-miR-1910-3p hsa-miR-1911-3p hsa-miR-24-3p hsa-miR-3184-5p hsa-miR-3621 hsa-miR-3664-3p hsa-miR-3674 hsa-miR-3675-5p hsa-miR-3934-3p hsa-miR-423-5p hsa-miR-4283 hsa-miR-4437 hsa-miR-4489 hsa-miR-4514 hsa-miR-4645-5p hsa-miR-4673 hsa-miR-4692 hsa-miR-4732-5p hsa-miR-4779 hsa-miR-5008-5p hsa-miR-6085 hsa-miR-6089 hsa-miR-6511a-5p
hsa-miR-665 hsa-miR-6744-5p hsa-miR-6813-5p hsa-miR-6832-5p hsa-miR-92a-3p

microRNA set: APOBEC3C
